Gene set: CAMK1
Organism: Homo sapiens
Source: Enrichr library KEA 2015
Set type: substrates of a kinase
Resource: http://amp.pharm.mssm.edu/Enrichr

Genes (20):
- ACACA (acetyl-CoA carboxylase alpha)
- ATF1 (activating transcription factor 1)
- CAMK1 (calcium/calmodulin dependent protein kinase I)
- CAMK2A (calcium/calmodulin dependent protein kinase II alpha)
- CAMK4 (calcium/calmodulin dependent protein kinase IV)
- CAMKK1 (calcium/calmodulin dependent protein kinase kinase 1)
- EIF4G3 (eukaryotic translation initiation factor 4 gamma 3)
- EP300 (EP300 lysine acetyltransferase)
- HDAC4 (histone deacetylase 4)
- HDAC5 (histone deacetylase 5)
- HDAC7 (histone deacetylase 7)
- HDAC9 (histone deacetylase 9)
- KRT18 (keratin 18)
- LIPE (lipase E, hormone sensitive type)
- MYL9 (myosin light chain 9)
- NOS1 (nitric oxide synthase 1)
- NUMB (NUMB endocytic adaptor protein)
- PLN (phospholamban)
- RPS19 (ribosomal protein S19)
- SYN1 (synapsin I)
